Organism: Drosophila melanogaster
Source: Gene Ontology annotations
Aspect: biological process
Evidence codes: IMP mutant phenotype

Genes annotated directly (2):
- CapaR (Capability receptor): involved in, IMP PMID:22253819
- Orai (orai): involved in, IMP PMID:16582901

Further genes annotated to more specific terms (1):
- cac (cacophony)

GO term: positive regulation of calcium ion transport
Any process that activates or increases the frequency, rate or extent of the directed movement of calcium ions into, out of or within a cell, or between cells, by means of some agent such as a transporter or pore.
Identifier: GO:0051928
Synonyms: positive regulation of calcium transport; up regulation of calcium ion transport; up-regulation of calcium ion transport; upregulation of calcium ion transport
Parent terms: is a positive regulation of monoatomic ion transport; is a regulation of calcium ion transport
Regulates: positively regulates calcium ion transport
Child terms with annotated genes: positive regulation of calcium ion transmembrane transport (1)
